Organism: Mus musculus
Source: Gene Ontology annotations
Aspect: biological process
Evidence codes: IBA biological aspect of ancestor; IEA electronic annotation; IGI genetic interaction; IMP mutant phenotype; ISO sequence orthology; ISS sequence or structural similarity; NAS non-traceable author statement

Genes annotated directly (15):
- Vtn (vitronectin): involved in, IEA; ISO
- Nid1 (nidogen 1): involved in, NAS PMID:23948589
- Emp2 (epithelial membrane protein 2): acts upstream of or within, IMP PMID:16216233; ISO PMID:16216233 | involved in, IBA
- Lama2 (laminin, alpha 2): involved in, NAS PMID:23948589
- Flna (filamin, alpha): involved in, ISO
- Lamb1 (laminin B1): involved in, NAS PMID:23948589
- Dab2 (disabled 2, mitogen-responsive phosphoprotein): involved in, IMP PMID:15734730
- Lama1 (laminin, alpha 1): involved in, NAS PMID:23948589
- Lamb2 (laminin, beta 2): involved in, NAS PMID:23948589
- Cd63 (CD63 antigen): involved in, ISS; IEA; ISO
- Lims2 (LIM and senescent cell antigen like domains 2): acts upstream of or within, IGI with Lims1 (positively regulates integrin-mediated signaling pathway) PMID:19652092 | involved in, IBA; IEA
- Pcsk5 (proprotein convertase subtilisin/kexin type 5): involved in, ISO
- Lamc1 (laminin, gamma 1): involved in, NAS PMID:23948589
- Loxl3 (lysyl oxidase-like 3): involved in, IMP PMID:26954549
- Lims1 (LIM and senescent cell antigen-like domains 1): acts upstream of or within, IGI with Lims2 (positively regulates integrin-mediated signaling pathway) PMID:19652092 | involved in, IBA; IEA

Complexes and other annotated entities (3):
- Laminin111-nidogen complex: involved in, NAS PMID:23948589
- Laminin211-nidogen complex: involved in, NAS PMID:23948589
- Laminin221-nidogen complex: involved in, NAS PMID:23948589

GO term: positive regulation of integrin-mediated signaling pathway
Any process that activates or increases the frequency, rate or extent of integrin-mediated signaling pathway.
Identifier: GO:2001046
Synonyms: positive regulation of integrin-mediated signalling pathway
Parent terms: is a positive regulation of signal transduction; is a regulation of integrin-mediated signaling pathway
Regulates: positively regulates integrin-mediated signaling pathway
